Gene list: Encephalopathy recurrent of childhood
Species: Homo sapiens
Database: Enrichr library Rare Diseases AutoRIF Gene Lists
Set type: genes associated with a disease
Resource: https://amp.pharm.mssm.edu/geneshot/

Genes (201):
ABAT, ABCB1, ACVR1, ADA2, AFP, AGA, AHCY, AIDA, AKT1, APC, AQP4, ARC, ASL, ATM, ATP1A2, ATP1A3, ATP5F1D, ATP7A, AXIN1, BAD, BAP1, BCKDHB, BCR, BIRC5, BLM,
BRAF, BRWD3, BSG, C2, CA1, CA3, CACNA1A, CASP1, CASP3, CAV2, CBS, CD19, CD4, CDH1, CDK1, CDK6, CDKN2A, CIC, CLC, COIL, COL14A1, COL4A1, CPT2, CREBBP, CRP,
CTNNB1, CYP27A1, CYP2C19, CYP3A4, CYP3A5, DDT, DDX3X, DGUOK, DHX30, DMBT1, DNM1, DONSON, EFS, EIF2B1, EIF2B2, EIF2B5, ELP4, EPHA2, EPM2A, EVL, FAS, FBRS, FBXW7, FGFR1, FURIN,
FZR1, GAA, GAL, GAN, GLA, GLRA1, GLRB, GNAO1, GNB3, GPI, GPR101, GRIN2A, GRIN2D, H3-3A, HEY2, HLA-A, HP, HPRT1, IL13, JRK, KARS1, KCNC3, KCNQ2, KCNQ3, KDM6A,
KHDRBS3, KIAA1549, KLF4, LARS1, LIN28B, MAL, MECP2, MEFV, MGMT, MKI67, MMD, MPV17, MRAS, MSC, MT-ND3, MT-ND5, MTHFR, MTOR, MVK, MYC, MYCN, NAGLU, NAV1, NF1, NF2,
NHLRC1, NKX2-1, NOTCH1, NOTCH3, NPY, NTRK1, NTRK2, OTC, PACS1, PACS2, PALM, PDCD1, PDHA1, PGD, PGP, PHYH, PIK3CA, PKD2, PKHD1, PKMYT1, POLE, POLG, POLL, POMC, PRDM13,
PRKCE, PRKN, PRRT2, PSTPIP1, PTCH1, PTCH2, PTEN, PTPN11, PTPRZ1, RAB18, RAN, RANBP2, RELA, RNASEH2B, RNASEH2C, SAMHD1, SCD, SCN1A, SELL, SGCA, SHANK1, SHH, SLC19A3, SLC22A5, SLC25A19,
SLC6A5, SMAD3, SMARCA4, SMO, SMS, SPMIP6, SPTAN1, SRI, SRPX2, SST, STAM, SUFU, TBC1D24, TFG, TP53, TRAF7, TREX1, TRIO, TSPAN7, TTPA, TWIST1, UBA5, USP8, VILL, YAP1,
ZMYM3
